regulation of myoblast fusion
Homo sapiens, Harmonizome dataset GO Biological Process Annotations 2025

Any process that modulates the frequency, rate or extent of myoblast fusion. (Gene Ontology, GO_1901739)

Link: http://amigo.geneontology.org/amigo/term/GO:1901739
Set type: biological process
Association: gene-biological process associations from curated gene annotations
Measurement: association by literature curation

Genes (13):
ADGRB1, CD53, CFLAR, EHD1, EHD2, FLOT1, MAPK14, MYOD1, MYOG, PLEKHO1, RIPOR2, SCGB3A1, TMEM182
